vitelliform macular dystrophy
Homo sapiens, DISEASES (Jensen lab), knowledge channel; confidence from 1 to 5

A macular degeneration that it is characterized by the disruption of cells in a small area near the center of the retina, the macula and may cause progressive vision loss.

Identifier: DOID:0050661
Synonyms: juvenile-onset vitelliform macular dystrophy; vitelliform dystrophy; vitelliform macular dystrophies
Parent terms: is a macular degeneration; is a Hereditary Eye Diseases

Genes annotated directly (2):
- PRPH2 (peripherin 2): confidence 5, MedlinePlus
- BEST1 (bestrophin 1): confidence 5, MedlinePlus
